Disease: neurodevelopmental disorder with cataracts, poor growth, and dysmorphic facies
Species: Homo sapiens
Database: Rat Genome Database disease ontology annotations
Description: A syndrome that is characterized by impaired intellectual development with absent language and short stature and that has material basis in homozygous mutation in the INTS1 gene on chromosome 7p22.
Identifier: DOID:0070346
Synonyms: INTS1-RELATED CONDITION; NDCAGF
Parent terms: is a syndrome; is a cataract; is a Facies; is a Neurodevelopmental Disorders; is a Growth Disorders
Evidence codes: IAGP association of genotype and phenotype

Genes annotated directly (1):
- INTS1 (integrator complex subunit 1): IAGP from ClinVar; IAGP from OMIM; IAGP from ClinVar PMID:16199547; 2 more
